Gene set: sporadic
Species: Homo sapiens
Database: Harmonizome dataset GeneRIF Biological Term Annotations
Description: Cases of the disease in question occur without a previous family history, i.e., as isolated cases without being transmitted from a parent and without other siblings being affected. (Human Phenotype Ontology, HP_0003745)
Set type: biological term
Association: gene-biological term associations from literature-supported statements describing functions of genes
Measurement: association by literature curation

Genes (684):
A2M, ABCA1, ABCA2, ABCA7, ABCB1, ABCC8, ABL1, ACE, ACHE, ACTA1, ACTA2, ACTN4, ACVRL1, ADAM17, ADAMTS13, ADAR, ADARB1, ADCY5, ADORA2A, ADRB2, AGT, AIP, AKR1B10, AKT1, ALAS2,
ALK, ALOX5, ALPL, AMACR, ANKH, ANOS1, ANPEP, ANXA10, APC, APEX1, APH1A, APOC3, APOD, APOE, APP, APTX, AR, ARID1A, ARL11, ATL1, ATM, ATP1A1, ATP1A2, ATP1A3, ATP2B3,
ATP2C1, ATRX, ATXN2, ATXN3, AURKA, AXIN2, BACE1, BACE2, BAG3, BAP1, BCCIP, BCHE, BIK, BIN1, BIRC5, BIRC7, BLM, BMPR2, BRAF, BRCA1, BRCA2, BRCA3, BSCL2, BST1, BTBD10,
BTLA, BTNL2, C1GALT1C1, C9orf72, CAB39, CACNA1A, CACNA1S, CALHM1, CARD14, CASP6, CAST, CAT, CAV1, CAV3, CCDC62, CCL2, CCM2, CCND1, CCNE1, CCR5, CCS, CD2, CD28, CD33, CD36,
CD38, CD40, CD44, CD47, CDC73, CDH1, CDKN1A, CDKN1B, CDKN2A, CDKN2B, CDKN2C, CDKN2D, CFH, CHEK1, CHEK2, CHGB, CHMP2B, CHN1, CHRNA3, CHRNA4, CHRNB4, CHST14, CLDN1, CLU, CNTF,
COL1A2, COL4A1, COL4A2, COMT, COQ2, COQ8A, CPA6, CR1, CSF1R, CST3, CTBP2, CTNNB1, CTNNBIP1, CTSD, CUL3, CX3CR1, CXCL1, CXCL8, CYP17A1, CYP19A1, CYP1A2, CYP1B1, CYP27A1, CYP27B1, CYP2B6,
CYP2C19, CYP46A1, CYP7B1, DAPK1, DAXX, DCTN1, DEFB103B, DICER1, DISC1, DMD, DNMT1, DNMT3A, DNMT3B, DPP6, DSP, DUSP6, ECE1, EDN3, EDNRB, EFNB1, EGF, EGFR, EGLN1, EIF4G1, ELAC2,
ELANE, ELN, ELOVL4, EMSY, ENG, ENPP1, EPAS1, EPB41L3, EPHB2, EPHB4, EPHX1, EPO, EPOR, ERBB2, ERCC2, ESR1, ESR2, EXT1, EXT2, F5, FANCA, FANCB, FANCD2, FBN1, FBXW4,
FBXW7, FGB, FGFR1, FGFR2, FGGY, FH, FHIT, FHL1, FHL2, FIGLA, FKRP, FLCN, FMR1, FOXC2, FOXE1, FOXL2, FOXP1, FPR2, FRK, FSHR, FTO, FUS, FUT1, FUT2, FUT3,
FXN, GAB2, GABBR1, GADD45A, GAK, GARS1, GATA1, GATA2, GATA3, GATA4, GBA1, GCH1, GDAP1, GDF6, GDNF, GHRH, GJA1, GJB2, GJB3, GJB6, GKN1, GLA, GLI3, GNAL, GNAS,
GNE, GOLM1, GPX1, GREM1, GRIN2A, GRK5, GRN, GSK3B, GSTM1, GSTO1, GSTP1, GSTT1, H2AX, HCRTR1, HCRTR2, HDAC11, HECTD2, HES7, HESX1, HFE, HIC1, HIF1A, HLA-DRA, HLA-DRB1, HLA-DRB3,
HMGA1, HMGA2, HMOX1, HNF1A, HNF1B, HOXA1, HOXA2, HOXB13, HOXB3, HOXD3, HRAS, HSD17B10, HSF1, HSPB1, HSPB7, HSPD1, HTR1A, HTRA2, ID4, IDE, IDH1, IDH2, IDI1, IDI2, IFNG,
IGFBP2, IGFBP3, IGHMBP2, IL10, IL17A, IL18, IL1B, IL5RA, IL6, ILK, ING1, INS, IRF6, ISL1, ITGAV, ITGB2, ITGB8, JAK2, KCNJ5, KCNT1, KDR, KHDC3L, KIF24, KIFAP3, KIT,
KLF6, KLK4, KLRK1, KRAS, KRIT1, KRT19, KRT5, KRT6A, LAMP2, LDLR, LEMD3, LEPR, LGI1, LILRB1, LINGO1, LMNA, LOC643387, LPL, LRP1, LRP8, LRRK2, MAGED1, MAPK1, MAPK8, MAPT,
MAX, MC1R, MCF2, MCHR1, MDM2, MECOM, MECP2, MED12, MEN1, MESP2, MGMT, MID1, MIF, MIR106A, MIR148A, MIR152, MIR17, MIR18B, MIR205, MIR221, MIR222, MIR27A, MIR29A, MIR29B1, MIR338,
MIR34B, MKRN3, MLH1, MME, MMP1, MMP3, MMP7, MMP9, MNX1, MSH2, MSH3, MSH6, MST1, MSX1, MT-TL1, MT1X, MTHFR, MTMR14, MTOR, MTR, MTRR, MUC1, MUC5B, MUTYH, MYB,
MYC, MYCN, MYH11, MYH3, N4BP2, NAT1, NAT2, NBN, NCOA3, NCSTN, NDEL1, NECTIN1, NEFH, NF1, NF2, NFE2L2, NFIB, NFKB1, NGF, NIPBL, NKX2-1, NKX2-3, NKX2-5, NLRP7, NME1,
NOD2, NODAL, NOS1, NOS3, NOTCH1, NOTCH3, NOTCH4, NPC1, NPHS1, NPHS2, NQO1, NR3C1, NSDHL, NTRK2, NTRK3, NUDT1, OCLN, ODC1, OGG1, OPA1, OPTN, OTX2, P2RX7, PAEP, PALLD,
PARK7, PARP1, PAX2, PAX6, PAX8, PAX9, PCDH19, PDCD1, PDCD10, PDE8B, PDGFRA, PDPN, PEMT, PFN1, PGR, PHEX, PHF6, PHOX2B, PICALM, PIK3CA, PIK3CG, PINK1, PITX2, PITX3, PLA2G6,
PLCE1, POLG, PON1, PON2, PON3, PRKAG2, PRKAR1A, PRKN, PRNP, PROK2, PROP1, PRPH2, PRRT2, PSEN1, PSEN2, PSMB7, PTCH1, PTEN, PTGS2, PTH, PTPN11, PTPN22, PTPRG, RAB29, RAB5A,
RAD51, RAD51C, RAF1, RAPSN, RARB, RASA1, RASAL1, RASSF1, RB1, RECQL4, REEP1, RET, RFC1, RHOBTB2, RNASEL, RP1L1, RPSA, RUNX3, RYR2, SALL1, SCGB3A1, SCN4A, SCN5A, SDHA, SDHAF2,
SDHB, SDHC, SDHD, SELE, SELL, SELP, SEPTIN4, SEPTIN9, SERPINA3, SERPINE1, SETX, SFN, SFRP2, SFTPA1, SGCE, SH3BP2, SHBG, SHH, SHOX, SIGMAR1, SIRT1, SIX2, SKP1, SLC10A2, SLC12A3,
SLC19A1, SLC1A2, SLC22A4, SLC25A4, SLC26A4, SLC2A1, SLC4A11, SLC6A4, SLC6A8, SMAD2, SMAD3, SMAD4, SMARCB1, SMC1A, SMN1, SMN2, SMO, SNCA, SOD1, SOD2, SORL1, SORT1, SOX10, SOX2, SPAST,
SPG11, SPG7, SPINK1, SPINT2, SQSTM1, SRD5A2, SREBF1, SRF, SSB, SST, SSTR2, STAT1, STAT3, STK11, STK39, STMN2, STRADA, STXBP1, SUFU, SYT11, TARDBP, TBXT, TCF7L1, TCF7L2, TCOF1,
TEK, TERT, TF, TFAM, TGFB1, TGFB2, TGFBR1, TGFBR2, TH, THAP1, THBS1, TIMM8A, TIMP1, TLL1, TLR2, TLR4, TMEM127, TNF, TNFRSF11A, TNFRSF11B, TNFRSF14, TNFRSF1A, TNFRSF1B, TNFRSF6B, TNFSF13B,
TNFSF4, TNNI2, TOMM40, TOP2A, TOR1A, TP53, TP53BP1, TP63, TPM2, TPM3, TREX1, TRIM37, TRPC6, TRPM4, TRPS1, TRPV4, TSC1, TSC2, TSHR, TTBK1, TTN, TWNK, TYMS, UBB, UBE2H,
UBE3A, UBQLN2, UCHL1, UCP2, UNC13A, UNC5C, UNC93A, UROD, VAPB, VCP, VDAC1, VDR, VEGFA, VHL, VSX1, VTCN1, WDR36, WFS1, WIF1, WNT10B, WNT5A, WNT7A, WNT8B, WT1, XPC,
XRCC1, XRCC2, XRCC3, XRCC6, YWHAB, YWHAH, ZEB2, ZFP57, ZIC3
